GO term: mitotic nuclear membrane biogenesis
Species: Candida albicans SC5314
Database: Gene Ontology annotations
Description: A process in which the nuclear inner or outer membrane is synthesized, aggregates, and bonds together during mitotic nuclear division.
Identifier: GO:0101026
Synonyms: nuclear membrane biogenesis involved in mitotic nuclear division
Parent terms: is a membrane organization; is a nuclear membrane biogenesis; is a mitotic cell cycle process; part of mitotic nuclear division
Aspect: biological process
Evidence codes: IEA electronic annotation

Genes annotated directly: acts upstream of or within, IEA (6):
- ACC1 (acetyl-CoA carboxylase)
- CAALFM_C200790CA (diacylglycerol kinase)
- EPT1
- FAS2 (trifunctional fatty acid synthase subunit)
- SKP1 (SCF ubiquitin ligase subunit)
- SPT23 (Spt23p)
